polyprenol metabolic process
Arabidopsis thaliana, Gene Ontology annotations

The chemical reactions and pathways involving polyprenols, prenols with more than 4 isoprenoid residues, which may be all-trans, or a mixture of cis and trans.

Identifier: GO:0016093
Synonyms: polyprenol metabolism
Parent terms: is a alcohol metabolic process; is a isoprenoid metabolic process
Child terms with annotated genes: polyprenol biosynthetic process (9); farnesol metabolic process (2)
Aspect: biological process
Evidence codes: IMP mutant phenotype

Genes annotated directly (1):
- AT1G72590 (3-oxo-5-alpha-steroid 4-dehydrogenase family protein): acts upstream of or within, IMP PMID:26628744

Further genes annotated to more specific terms (11):
- AT2G23400 (Undecaprenyl pyrophosphate synthetase family protein)
- AT5G58784 (Undecaprenyl pyrophosphate synthetase family protein)
- CPT (cis-prenyltransferase)
- cPT1 (Undecaprenyl pyrophosphate synthetase family protein)
- cPT4 (Undecaprenyl pyrophosphate synthetase family protein)
- cPT5 (Undecaprenyl pyrophosphate synthetase family protein)
- cPT6 (Undecaprenyl pyrophosphate synthetase family protein)
- cPT8 (Undecaprenyl pyrophosphate synthetase family protein)
- cPT9 (Undecaprenyl pyrophosphate synthetase family protein)
- FLDH (NAD(P)-binding Rossmann-fold superfamily protein)
- FOLK (Phosphatidate cytidylyltransferase family protein)
